# CD40 receptor complex

Organism: Xenopus tropicalis
Source: Gene Ontology annotations
Aspect: cellular component
Evidence codes: IBA biological aspect of ancestor

A protein complex that contains at least CD40 (a cell surface receptor of the tumour necrosis factor receptor (TNFR) superfamily), and other signaling molecules.

Genes annotated directly (1):
- cd40 (CD40 molecule, TNF receptor superfamily member 5): part of, IBA

Identifier: GO:0035631
Parent terms: is a plasma membrane signaling receptor complex
